Organism: Homo sapiens
Source: Enrichr library Jensen DISEASES
Set type: genes associated with a disease
Resource: http://diseases.jensenlab.org/

Genes (42):
- ACAD9 (acyl-CoA dehydrogenase family member 9)
- SUCLA2 (succinate-CoA ligase ADP-forming subunit beta)
- IBA57 (iron-sulfur cluster assembly factor IBA57)
- MT-ND4 (mitochondrially encoded NADH dehydrogenase 4)
- RMND1 (required for meiotic nuclear division 1 homolog)
- SCO2 (synthesis of cytochrome C oxidase 2)
- BCS1L (BCS1 ubiquinol-cytochrome c reductase complex chaperone)
- FBXL4 (F-box and leucine rich repeat protein 4)
- DLD (dihydrolipoamide dehydrogenase)
- COX14 (cytochrome c oxidase assembly factor COX14)
- MT-TK (mitochondrially encoded tRNA lysine)
- BOLA3 (bolA family member 3)
- PDHA1 (pyruvate dehydrogenase E1 subunit alpha 1)
- ISCU (iron-sulfur cluster assembly enzyme)
- MT-CYB (mitochondrially encoded cytochrome b)
- PUS1 (pseudouridine synthase 1)
- TMEM70 (transmembrane protein 70)
- GCG (glucagon)
- NFU1 (NFU1 iron-sulfur cluster scaffold)
- PDHB (pyruvate dehydrogenase E1 subunit beta)
- POLG (DNA polymerase gamma, catalytic subunit)
- WDTC1 (WD and tetratricopeptide repeats 1)
- SUCLG1 (succinate-CoA ligase GDP/ADP-forming subunit alpha)
- INS (insulin)
- F2 (coagulation factor II, thrombin)
- G6PC1 (glucose-6-phosphatase catalytic subunit 1)
- MT-ND6 (mitochondrially encoded NADH dehydrogenase 6)
- ECHS1 (enoyl-CoA hydratase, short chain 1)
- MT-ATP6 (mitochondrially encoded ATP synthase 6)
- SLC5A2 (solute carrier family 5 member 2)
- NPTX2 (neuronal pentraxin 2)
- PC (pyruvate carboxylase)
- LYRM7 (LYR motif containing 7)
- MT-TL1 (mitochondrially encoded tRNA leucine 1 (UUA/G))
- MTO1 (mitochondrial tRNA translation optimization 1)
- MT-CO2 (mitochondrially encoded cytochrome c oxidase II)
- GSTZ1 (glutathione S-transferase zeta 1)
- SLC25A4 (solute carrier family 25 member 4)
- PDHX (pyruvate dehydrogenase complex component X)
- YARS2 (tyrosyl-tRNA synthetase 2)
- PCK1 (phosphoenolpyruvate carboxykinase 1)
- MT-ND5 (mitochondrially encoded NADH dehydrogenase 5)

Gene list: Lactic acidosis
